nuclear viral factory
Homo sapiens, Harmonizome dataset COMPARTMENTS Text-mining Protein Localization Evidence Scores

A viral factory located in the nucleus of a host cell. (Gene Ontology, GO_0039715)

Set type: cellular component
Association: protein-cellular component associations from automated text-mining of biomedical literature
Measurement: association by text-mining

Genes (56):
ARPP21, ZNF350, PML, SP100, ATRIP, COLQ, STN1, RAD50, TNKS2, HSPA8, RPA2, PGM3, CCND3, MRE11, ATM, SIX3, NADK, SMARCA5, DDB2, TNKS, MSH3, MSH2, WASH7P, WASH6P, WASHC1,
RCOR1, PSMD4, NUCLEOLIN, OSBP, RAD9A, C1QBP, PIP, CDK4, DDB1, HEXIM1, RAD51, GSTA3, GSTA2, GSTA4, GSTA1, UNG, LMNA, KDM1A, RFC1, TP53, MSH6, MX1, CDT1, XRCC6, CDK6,
ACKR1, DNAJB1, PRKN, DAXX, RAD52, SERPINA4
